Macrophage, Kidney
Mus musculus, CellMarker 2.0

Cell Ontology: CL:0000235
Papers: Single-cell transcriptomics of the mouse kidney reveals potential cellular targets of kidney disease. Science (New York, N.Y.) 2018 (PMID 29622724) | Biglycan evokes autophagy in Macrophagevia a novel CD44/Toll-like receptor 4 signaling axis in ischemia/reperfusion injury. Kidney international 2019 (PMID 30712922) | Representation and relative abundance of cell-type selective markers in whole-kidney RNA-Seq data. Kidney international 2019 (PMID 30826016) | Single-Cell RNA Profiling of Glomerular Cells Shows Dynamic Changes in Experimental Diabetic Kidney Disease. Journal of the American Society of Nephrology : JASN 2019 (PMID 30846559) | Single-Cell Profiling Reveals Sex, Lineage, and Regional Diversity in the Mouse Kidney. Developmental cell 2019 (PMID 31689386) | High Resolution Intravital Imaging of the Renal Immune Response to Injury and Infection in Mice. Frontiers in immunology 2020 (PMID 31921099) | Kidney dendritic cells: fundamental biology and functional roles in health and disease. Nature reviews. Nephrology 2020 (PMID 32372062) | Systematic assessment of tissue dissociation and storage biases in single-cell and single-nucleus RNA-seq workflows. Genome biology 2020 (PMID 32487174)
Tissue: Kidney
Condition: normal

Marker genes (131):
- C3ar1 (complement component 3a receptor 1): single-cell sequencing (PMID 29622724)
- Pparg (peroxisome proliferator activated receptor gamma): experiment (PMID 30826016)
- Apobec1 (apolipoprotein B mRNA editing enzyme, catalytic polypeptide 1): single-cell sequencing (PMID 29622724)
- Siglecf (sialic acid binding Ig-like lectin F): experiment (PMID 30826016)
- Cd74 (CD74 antigen (invariant polypeptide of major histocompatibility complex, class II antigen-associated)): experiment (PMID 30846559); single-cell sequencing (PMID 29622724)
- Stx16 (syntaxin 16): single-cell sequencing (PMID 29622724)
- Csf1r (colony stimulating factor 1 receptor): experiment (PMID 35230973)
- Adgre1 (adhesion G protein-coupled receptor E1): experiment (PMID 34853151)
- Cadm1 (cell adhesion molecule 1): single-cell sequencing (PMID 29622724)
- Cd163 (CD163 antigen): experiment (PMID 30826016, 35230973)
- Ms4a7 (membrane-spanning 4-domains, subfamily A, member 7): single-cell sequencing (PMID 29622724)
- Iigp1c (interferon inducible GTPase 1C): single-cell sequencing (PMID 29622724)
- Cd200 (CD200 molecule): experiment (PMID 30826016)
- Cfh (complement component factor h): single-cell sequencing (PMID 29622724)
- Cxcl16 (C-X-C motif chemokine ligand 16): single-cell sequencing (PMID 29622724)
- Cd200r1 (CD200 receptor 1): experiment (PMID 30826016)
- C1qa (complement component 1, q subcomponent, alpha polypeptide): experiment (PMID 30846559, 32487174, 34715018, 35133983); single-cell sequencing (PMID 29622724)
- Ppt1 (palmitoyl-protein thioesterase 1): experiment (PMID 35133983); single-cell sequencing (PMID 29622724)
- Lilra5 (leukocyte immunoglobulin-like receptor, subfamily A (with TM domain), member 5): single-cell sequencing (PMID 29622724)
- Lpar6 (lysophosphatidic acid receptor 6): single-cell sequencing (PMID 29622724)
- Lyz2 (lysozyme 2): experiment (PMID 34367152, 35133983)
- Ctsc (cathepsin C): single-cell sequencing (PMID 29622724)
- Mknk1 (MAP kinase-interacting serine/threonine kinase 1): single-cell sequencing (PMID 29622724)
- Ly86 (lymphocyte antigen 86): single-cell sequencing (PMID 29622724)
- Selenop (selenoprotein P): reported as Sepp1; single-cell sequencing (PMID 29622724)
- Gusb (glucuronidase, beta): single-cell sequencing (PMID 29622724)
- Lacc1 (laccase domain containing 1): single-cell sequencing (PMID 29622724)
- Slamf9 (SLAM family member 9): single-cell sequencing (PMID 29622724)
- Lat2 (linker for activation of T cells family, member 2): single-cell sequencing (PMID 29622724)
- Trf (transferrin): single-cell sequencing (PMID 29622724)
- Zeb2os (zinc finger E-box binding homeobox 2, opposite strand): single-cell sequencing (PMID 29622724)
- Slco2b1 (solute carrier organic anion transporter family, member 2b1): single-cell sequencing (PMID 29622724)
- Adrb1 (adrenergic receptor, beta 1): single-cell sequencing (PMID 29622724)
- Sdc3 (syndecan 3): single-cell sequencing (PMID 29622724)
- Ly6g6d (lymphocyte antigen 6 family member G6D): experiment (PMID 35230973)
- Marcks (myristoylated alanine rich protein kinase C substrate): single-cell sequencing (PMID 29622724)
- Asah1 (N-acylsphingosine amidohydrolase 1): single-cell sequencing (PMID 29622724)
- Cd72 (CD72 antigen): single-cell sequencing (PMID 29622724)
- Map1lc3a (microtubule-associated protein 1 light chain 3 alpha): reported as LC3; experiment (PMID 30712922)
- Zmynd15 (zinc finger, MYND-type containing 15): single-cell sequencing (PMID 29622724)
- Cdk6 (cyclin dependent kinase 6): single-cell sequencing (PMID 29622724)
- Naaa (N-acylethanolamine acid amidase): experiment (PMID 35133983)
- Axl (AXL receptor tyrosine kinase): single-cell sequencing (PMID 29622724)
- Mmp13 (matrix metallopeptidase 13): single-cell sequencing (PMID 29622724)
- Pea15a (proliferation and apoptosis adaptor protein 15A): single-cell sequencing (PMID 29622724)
- Mertk (MER proto-oncogene tyrosine kinase): review (PMID 32372062)
- Ly6c1 (lymphocyte antigen 6 family member C1): experiment (PMID 30826016, 35230973)
- Apoe (apolipoprotein E): experiment (PMID 34367152, 35133983); single-cell sequencing (PMID 29622724)
- Fcgr3 (Fc receptor, IgG, low affinity III): single-cell sequencing (PMID 29622724)
- Ctsh (cathepsin H): single-cell sequencing (PMID 29622724)
- Birc5 (baculoviral IAP repeat-containing 5): experiment (PMID 35133983)
- Itgam (integrin alpha M): review (PMID 32372062)
- Hpgds (hematopoietic prostaglandin D synthase): single-cell sequencing (PMID 29622724)
- Gtf2h1 (general transcription factor II H, polypeptide 1): reported as p62; experiment (PMID 30712922)
- C1qc (complement component 1, q subcomponent, C chain): experiment (PMID 31689386, 35133983); single-cell sequencing (PMID 29622724)
- Rbpj (recombination signal binding protein for immunoglobulin kappa J region): single-cell sequencing (PMID 29622724)
- lysosomal-associated membrane protein-2: experiment (PMID 30712922)
- Cd83 (CD83 antigen): single-cell sequencing (PMID 29622724)
- H2-DMa (histocompatibility 2, class II, locus DMa): single-cell sequencing (PMID 29622724)
- Adap2os (ArfGAP with dual PH domains 2, opposite strand): single-cell sequencing (PMID 29622724)
- Aif1 (allograft inflammatory factor 1): experiment (PMID 34367152); single-cell sequencing (PMID 29622724)
- H2-Aa (histocompatibility 2, class II antigen A, alpha): single-cell sequencing (PMID 29622724)
- Abhd12 (abhydrolase domain containing 12): single-cell sequencing (PMID 29622724)
- beclin-1: experiment (PMID 30712922)
- Stmn1 (stathmin 1): experiment (PMID 35133983)
- Stap1 (signal transducing adaptor family member 1): single-cell sequencing (PMID 29622724)
- Itm2c (integral membrane protein 2C): single-cell sequencing (PMID 29622724)
- Ccl12 (C-C motif chemokine ligand 12): single-cell sequencing (PMID 29622724)
- Il4ra (interleukin 4 receptor, alpha): experiment (PMID 35230973)
- Rab7b (RAB7B, member RAS oncogene family): single-cell sequencing (PMID 29622724)
- Gm26522: single-cell sequencing (PMID 29622724)
- Gpr65 (G-protein coupled receptor 65): single-cell sequencing (PMID 29622724)
- Fnbp1 (formin binding protein 1): single-cell sequencing (PMID 29622724)
- Pid1 (phosphotyrosine interaction domain containing 1): single-cell sequencing (PMID 29622724)
- Stab1 (stabilin 1): single-cell sequencing (PMID 29622724)
- Fcgr1 (Fc receptor, IgG, high affinity I): reported as CD64; review (PMID 32372062); single-cell sequencing (PMID 29622724)
- Irf8 (interferon regulatory factor 8): experiment (PMID 35133983)
- Creb5 (cAMP responsive element binding protein 5): single-cell sequencing (PMID 29622724)
- Adap2 (ArfGAP with dual PH domains 2): single-cell sequencing (PMID 29622724)
- Clec4b1 (C-type lectin domain family 4, member b1): single-cell sequencing (PMID 29622724)
- Tmem176b (transmembrane protein 176B): single-cell sequencing (PMID 29622724)
- H2ac24 (H2A clustered histone 24): reported as Hist1h2ap; experiment (PMID 35133983)
- Cx3cr1 (C-X3-C motif chemokine receptor 1): experiment (PMID 32978267)
- Fgd2 (FYVE, RhoGEF and PH domain containing 2): single-cell sequencing (PMID 29622724)
- Scimp (SLP adaptor and CSK interacting membrane protein): single-cell sequencing (PMID 29622724)
- Vcam1 (vascular cell adhesion molecule 1): single-cell sequencing (PMID 29622724)
- Fyb1 (FYN binding protein 1): single-cell sequencing (PMID 29622724)
- Sft2d1 (SFT2 domain containing 1): single-cell sequencing (PMID 29622724)
- Cd86 (CD86 antigen): single-cell sequencing (PMID 29622724)
- Hmgb2 (high mobility group box 2): experiment (PMID 35133983)
- Tgfbr1 (transforming growth factor, beta receptor I): single-cell sequencing (PMID 29622724)
- Fcgr2b (Fc receptor, IgG, low affinity IIb): single-cell sequencing (PMID 29622724)
- Unc93b1 (unc-93 homolog B1, TLR signaling regulator): single-cell sequencing (PMID 29622724)
- Bcl2a1b (B cell leukemia/lymphoma 2 related protein A1b): single-cell sequencing (PMID 29622724)
- Col14a1 (collagen, type XIV, alpha 1): single-cell sequencing (PMID 29622724)
- Fcgr4 (Fc receptor, IgG, low affinity IV): single-cell sequencing (PMID 29622724)
- Ifnar1 (interferon (alpha and beta) receptor 1): single-cell sequencing (PMID 29622724)
- Cst3 (cystatin C): single-cell sequencing (PMID 29622724)
- Vsir (V-set immunoregulatory receptor): single-cell sequencing (PMID 29622724)
- Inpp5d (inositol polyphosphate-5-phosphatase D): single-cell sequencing (PMID 29622724)
- Taok3 (TAO kinase 3): single-cell sequencing (PMID 29622724)
- Gata6 (GATA binding protein 6): experiment (PMID 30826016)
- Lgals3 (lectin, galactose binding, soluble 3): experiment (PMID 30826016, 35230973)
- H2-Ab1 (histocompatibility 2, class II antigen A, beta 1): experiment (PMID 30826016); single-cell sequencing (PMID 29622724)
- Ebi3 (Epstein-Barr virus induced gene 3): single-cell sequencing (PMID 29622724)
- Cd68 (CD68 antigen): experiment (PMID 32978267, 33115917, 33176333, 33328386, 35275988)
- FCRIV: experiment (PMID 34135081)
- Ifi213 (interferon activated gene 213): reported as Pydc4; single-cell sequencing (PMID 29622724)
- Lair1 (leukocyte-associated Ig-like receptor 1): single-cell sequencing (PMID 29622724)
- Parp14 (poly (ADP-ribose) polymerase family, member 14): single-cell sequencing (PMID 29622724)
- Xcr1 (chemokine (C motif) receptor 1): experiment (PMID 35133983)
- Tmcc3 (transmembrane and coiled coil domains 3): single-cell sequencing (PMID 29622724)
- Clec4a2 (C-type lectin domain family 4, member a2): single-cell sequencing (PMID 29622724)
- Rtn4 (reticulon 4): single-cell sequencing (PMID 29622724)
- Rgs10 (regulator of G-protein signalling 10): single-cell sequencing (PMID 29622724)
- P2ry6 (pyrimidinergic receptor P2Y, G-protein coupled, 6): single-cell sequencing (PMID 29622724)
- Mrc1 (mannose receptor, C type 1): single-cell sequencing (PMID 29622724)
- H2-DMb1 (histocompatibility 2, class II, locus Mb1): single-cell sequencing (PMID 29622724)
- Itgax (integrin alpha X): experiment (PMID 30826016, 35230973)
- Mgl2 (macrophage galactose N-acetyl-galactosamine specific lectin 2): single-cell sequencing (PMID 29622724)
- Hspa1a (heat shock protein family A (Hsp70) member 1A): single-cell sequencing (PMID 29622724)
- Pldb1: experiment (PMID 35133983)
- Tuba1I: experiment (PMID 35133983)
- Ntpcr (nucleoside-triphosphatase, cancer-related): single-cell sequencing (PMID 29622724)
- C1qb (complement component 1, q subcomponent, beta polypeptide): experiment (PMID 32487174, 35133983); single-cell sequencing (PMID 29622724)
- Basp1 (brain abundant, membrane attached signal protein 1): single-cell sequencing (PMID 29622724)
- Runx1 (runt related transcription factor 1): single-cell sequencing (PMID 29622724)
- Wfdc17 (WAP four-disulfide core domain 17): experiment (PMID 35133983)
- Cyth4 (cytohesin 4): single-cell sequencing (PMID 29622724)
- H2-Eb1 (histocompatibility 2, class II antigen E beta): experiment (PMID 30826016); single-cell sequencing (PMID 29622724)
- Pf4 (platelet factor 4): single-cell sequencing (PMID 29622724)
